Organism: Homo sapiens
Source: Harmonizome dataset GWASdb SNP-Phenotype Associations
Set type: phenotype
Association: gene-phenotype associations by manual GWAS curation
Measurement: genetic association by data aggregation from genome-wide association and other genetic association studies

Genes (517):
KITLG, DMRT1, TACC3, TIPARP, CLPTM1L, BAK1, DLG2, ATF7IP, HNF1B, TERT, CACNA1C, BABAM1, MAD1L1, HAGLR, ITPR2, SRGAP1, BRIP1, DAB1, SCARB1, LINC00336, INTS2, ITPR3, TNRC6B, BET1L, BNC2,
RFWD3, TCN2, CACNA2D3, CDH13, PTPRD, USP10, APBA2, PSCA, KAT2B, NSF, LINC00189, SLC14A1, DCC, ABCC1, SGCD, FARP1, OGFRL1, FRMD8, CENPE, PCSK6, PLEKHM1, IQSEC3, SKAP1, MAN1B1, LOC146513,
SHROOM3, ZMYND15, TTYH1, COL13A1, LOC100507195, CHMP4C, BTNL2, ALKBH6, DOCK1, NHS, MCM3AP, CLIP3, SNTG1, PTPRO, PAQR5, GPA33, ADARB2, AIFM2, EPAS1, SP100, MAGI1, GTSF1, RNF168, FAM13A, DPH6,
MRPL23, FOXP1, ARHGEF10, NRG3, ST8SIA6, PPA2, PPM1E, MYNN, PRKN, GNAI1, NUDT3, PITPNM3, DOCK5, CDH23, DGKI, TMEM222, CEP128, PKHD1, MED13, GABRB1, AADACL3, ARID1A, INSC, LOXHD1, MARCHF1,
MTHFR, SLIT3, MROH2A, RAI1, MTUS1, ADGRB3, SASH1, ONECUT2, HPGDS, UCK2, MLLT10, ZEB2, PITX1, SLC25A44, LSP1, ITGA4, PRDM14, CTIF, TMEM132D, PCSK9, ANKLE1, UGT1A10, GRIK1, FGD5, DCT,
TEX14, NBAS, CLINT1, SLX4, FHIT, CDKAL1, PDE3A, PDZD2, PCDH11X, IFNLR1, PAG1, PDE11A, ROBO1, MEOX2, NRG1, ADD2, AKAP9, EYS, LOC643623, CFTR, PIEZO2, ZNF607, CDK14, SHISA9, ADGRL2,
MCF2L, PCDH9, DDX1, LPP, RARS1, CALCR, CEP85L, LIPG, MALRD1, ENPEP, SLC51A, LILRB4, TMEM44, ARHGAP35, CLPB, DTNB, ZFAND4, CCDC3, ADAM12, CNTNAP2, PDE1A, LINGO2, SMAD6, AKAP13, ZC3HAV1,
CPS1, TRAPPC9, PTPRJ, KLHL32, LRRC31, APP, TRMT2A, ABLIM1, IL7R, CPED1, TTC23, ASCC2, GALNT10, HSP90AA6P, PALS1, FRMD5, LOC339975, METTL2A, SPINT1, SUPT3H, CHN2, GPR149, BSG, DERA, RYR2,
EGFR, GALNT1, SHLD1, AIG1, ARFGEF1, SPMIP2, MAP2, MDGA2, SLC26A3, NEDD4L, MIR99AHG, SNAP47, MCTP1, CNTN4, LOC100507462, CADM1, PLK3, RNF144B, DNAH6, CASZ1, ITPR1, BIN2, RGS6, GARIN2, CDK8,
CELA1, UBASH3B, ABCC6, ERBB4, ADAMTSL3, ELMO1, ANKFN1, BMPR1B, PXDNL, NRXN3, CHST11, ZNF385D, CHD9, CYP2C8, TPK1, SMAD3, KIRREL3, FUT2, MAP4K4, USH2A, SUSD5, SLC6A3, COL25A1, PRICKLE1, NOL8,
KIAA1671, CELSR1, USP45, CAPSL, PAX2, P3H2, DSE, NIBAN1, SLX9, CSMD1, TOGARAM1, RPS6KA2, FGF12, AOX2P, LPA, ALPK3, LHPP, KCNJ3, GRIN2B, SDHAF3, DEUP1, SORBS2, VIT, RHD, CLCN6,
ITGAM, KCNIP1, SECTM1, TMEM248, KCNJ6, ZBTB7C, MYLK, SCFD2, ZNF652, CENPP, ZNF407, ROR1, EIF2B3, KCNQ1, FMN2, RNLS, CNBD1, SOX5, ARMC8, FRMD4A, DCLK1, LINC00540, MEMO1, AGBL1, SPAG16,
RBFOX1, ADGRA3, CLSTN2, EIF2S1, TAFA5, PELI2, EML2, CCSER1, CAMTA1, PRLR, CFAP43, NEGR1, DENND4B, PTPRS, PTPRK, PTCH2, TFEC, SRD5A3, EIF3E, ESRRG, LDB2, ASS1, NGEF, FBLN1, SEZ6L,
C6orf89, TMEM87A, TSPAN15, BRD1, HDAC4, PTPRM, TNIK, NMRAL2P, MICAL3, SLC8A1, TBC1D22A, MTUS2, AP1S3, CLASP2, ARHGEF3, GBA3, PRR16, KIAA1217, DOP1A, LIMCH1, KIF13B, MLPH, MACROD1, GRM5, OSBPL5,
RERG, GATAD2B, MIS18BP1, ZFPM2, FGFR2, RGS7, ECM2, SLC39A1, PLPP3, LRP1, LNX1, AKNAD1, LOC339862, CADM2, PCDH15, SCHIP1, UMODL1, HS3ST4, SORCS1, ABCC11, SERPINB11, GARIN1B, GSG1, NAV2, DSCAML1,
PRKCB, WDR72, PRKG1, DMPK, CACNA1A, PLD5, ANKS1B, WHRN, MRPL47, IQCJ, ATP6V1E1, GLIS3, NTM, UBE2W, ASPA, ELOVL6, ASTN2, LUZP2, KCNB1, SBF2, LAMA2, LOC728755, SMAD7, GALNT18, SEMA5A,
SLC24A3, TMEM183A, SPIDR, SCLT1, SEZ6, CDH4, GALNT13, LOC100287010, GRM7, MYO3B, ERN2, LINC00687, FAT4, RANBP1, RAD21, GALNTL6, CCDC174, CLIC5, SPTBN1, SLC9A9, KMO, SEMA3E, LRP5L, TMEM165, NKAIN3,
ARHGAP15, SCN3A, MAN2B2, NUP160, TOX, CNTN5, MACROD2, TRMT9B, CLOCK, CSPP1, THADA, PELP1, FGF6, CFAP61, DCAF4, ATXN1, CD38, FRMD6, LINC00578, SAMD3, FAM111B, ABCC5, OSBPL1A, ENTREP2, SCUBE1,
IRAK3, SNAP25, NXPH1, LYN, ITGB2, ERC2, MICOS10-NBL1, SLIT1, FAM163A, PARD3B, GPR17, PDZRN3, SGK1, CFAP299, PADI3, LINC01621, RELN, SNCA, KIF16B, CACNB4, NDFIP1, LARGE1, XRN1, BBS12, GSTO1,
CASC15, ROBO2, AXIN2, PDCL2, CHD2, APAF1, IKBIP, TMPRSS4, ZC3HC1, ABCA8, ZFYVE1, SH2D7, SLC2A5, CETN4P, TCF3, CACHD1, CPM, PCSK2, NBEA, DNAH12, SPPL2A, RBFOX3, VWDE, CDYL2, IZUMO1,
PALLD, KCTD16, FOXN3, CDHR3, IFNAR2, RGS5, FYN, CTNND2, TTC12, HEATR1, RIC1, LINC01630, GAS2, CACNG2, PEX1, GLRA3, MAPK4

Gene set: neoplasm of the genitourinary tract
A tumor (abnormal growth of tissue) of the genitourinary system. (Human Phenotype Ontology, HP_0007379)
Link: http://jjwanglab.org/gwasdb/gwasdb2/gwasdb2/go_trait/HP:0007379
